# Ppm1b

Organism: Mus musculus
Source: miEAA, NPInter mature

microRNAs (21):
- mmu-miR-3099-3p
- mmu-miR-297a-5p
- mmu-miR-690
- mmu-miR-1198-5p
- mmu-miR-669f-3p
- mmu-miR-361-5p
- mmu-miR-466c-3p
- mmu-miR-320-3p
- mmu-miR-297b-3p
- mmu-miR-503-3p
- mmu-miR-466b-3p
- mmu-miR-466a-3p
- mmu-miR-466g
- mmu-miR-700-3p
- mmu-miR-9-3p
- mmu-miR-1187
- mmu-miR-488-3p
- mmu-miR-297c-3p
- mmu-miR-466e-3p
- mmu-miR-381-3p
- mmu-miR-466k
